microRNA set: P05912 Dopamine receptor mediated signaling pathway
Species: Rattus norvegicus
Database: miEAA, miRWalk Pathways mature

microRNAs (4):
rno-let-7d-5p, rno-miR-128-3p, rno-miR-146a-5p, rno-miR-290
